KETOTIFEN FUMARATE
Homo sapiens, DSigDB

Evidence: PubChem bioassay activity

Targets (7):
- ABHD5 (abhydrolase domain containing 5, lysophosphatidic acid acyltransferase): IC50 5.573 uM
- CHRM1 (cholinergic receptor muscarinic 1)
- CHRM4 (cholinergic receptor muscarinic 4)
- CHRM5 (cholinergic receptor muscarinic 5)
- DRD1 (dopamine receptor D1)
- DRD3 (dopamine receptor D3)
- PLIN5 (perilipin 5): IC50 5.573 uM
